Organism: Homo sapiens
Source: Enrichr library PFOCR Pathways 2023
Set type: genes read from a pathway figure of a published paper
Resource: https://pfocr.wikipathways.org/

Genes (13):
C1S, C1S1, C1S2, C2, C3, C4A, C4B, C5, C6, TCN1, TSR1, TSR2, TSR3

Set: PMC5816341 F1
Study: PMC5816341
